# peptide hormone processing (GO:0016486)

Organism: Mus musculus
Source: miEAA, GO Annotations indirect mature

microRNAs (26):
mmu-miR-149-5p, mmu-miR-190a-5p, mmu-miR-19b-3p, mmu-miR-24-3p, mmu-miR-297b-3p, mmu-miR-3103-3p, mmu-miR-339-3p, mmu-miR-344d-3p, mmu-miR-344e-3p, mmu-miR-3473d, mmu-miR-362-5p, mmu-miR-410-3p, mmu-miR-466a-3p, mmu-miR-466d-3p, mmu-miR-466d-5p, mmu-miR-466e-3p, mmu-miR-466i-5p, mmu-miR-466k, mmu-miR-466l-5p, mmu-miR-466n-3p, mmu-miR-467f, mmu-miR-467g, mmu-miR-543-3p, mmu-miR-669m-3p, mmu-miR-674-5p,
mmu-miR-9-5p
